positive regulation of ligase activity
Homo sapiens, Harmonizome dataset GO Biological Process Annotations 2015

Any process that activates or increases the frequency, rate or extent of ligase activity, the catalysis of the ligation of two substances with concomitant breaking of a diphosphate linkage, usually in a nucleoside triphosphate. (Gene Ontology, GO_0051351)

Link: http://amigo.geneontology.org/amigo/term/GO:0051351
Set type: biological process

Genes (91):
- ANAPC1 (anaphase promoting complex subunit 1)
- ANAPC10 (anaphase promoting complex subunit 10)
- ANAPC11 (anaphase promoting complex subunit 11)
- ANAPC2 (anaphase promoting complex subunit 2)
- ANAPC4 (anaphase promoting complex subunit 4)
- ANAPC5 (anaphase promoting complex subunit 5)
- ANAPC7 (anaphase promoting complex subunit 7)
- ARRDC3 (arrestin domain containing 3)
- ARRDC4 (arrestin domain containing 4)
- AXIN1 (axin 1)
- BTRC (beta-transducin repeat containing E3 ubiquitin protein ligase)
- CCNB1 (cyclin B1)
- CDC14B (cell division cycle 14B)
- CDC16 (cell division cycle 16)
- CDC20 (cell division cycle 20)
- CDC23 (cell division cycle 23)
- CDC26 (cell division cycle 26)
- CDC27 (cell division cycle 27)
- CDK1 (cyclin dependent kinase 1)
- CUL1 (cullin 1)
- FBXO5 (F-box protein 5)
- FBXW7 (F-box and WD repeat domain containing 7)
- FZR1 (fizzy and cell division cycle 20 related 1)
- GCLM (glutamate-cysteine ligase modifier subunit)
- MAGEC2 (MAGE family member C2)
- MID1IP1 (MID1 interacting protein 1)
- NHEJ1 (non-homologous end joining factor 1)
- PIN1 (peptidylprolyl cis/trans isomerase, NIMA-interacting 1)
- PINK1 (PTEN induced kinase 1)
- PLK1 (polo like kinase 1)
- PSMA1 (proteasome 20S subunit alpha 1)
- PSMA2 (proteasome 20S subunit alpha 2)
- PSMA3 (proteasome 20S subunit alpha 3)
- PSMA4 (proteasome 20S subunit alpha 4)
- PSMA5 (proteasome 20S subunit alpha 5)
- PSMA6 (proteasome 20S subunit alpha 6)
- PSMA7 (proteasome 20S subunit alpha 7)
- PSMA8 (proteasome 20S subunit alpha 8)
- PSMB1 (proteasome 20S subunit beta 1)
- PSMB10 (proteasome 20S subunit beta 10)
- PSMB11 (proteasome subunit beta 11)
- PSMB2 (proteasome 20S subunit beta 2)
- PSMB3 (proteasome 20S subunit beta 3)
- PSMB4 (proteasome 20S subunit beta 4)
- PSMB5 (proteasome 20S subunit beta 5)
- PSMB6 (proteasome 20S subunit beta 6)
- PSMB7 (proteasome 20S subunit beta 7)
- PSMB8 (proteasome 20S subunit beta 8)
- PSMB9 (proteasome 20S subunit beta 9)
- PSMC1 (proteasome 26S subunit, ATPase 1)
- PSMC2 (proteasome 26S subunit, ATPase 2)
- PSMC3 (proteasome 26S subunit, ATPase 3)
- PSMC4 (proteasome 26S subunit, ATPase 4)
- PSMC5 (proteasome 26S subunit, ATPase 5)
- PSMC6 (proteasome 26S subunit, ATPase 6)
- PSMD1 (proteasome 26S subunit, non-ATPase 1)
- PSMD10 (proteasome 26S subunit, non-ATPase 10)
- PSMD11 (proteasome 26S subunit, non-ATPase 11)
- PSMD12 (proteasome 26S subunit, non-ATPase 12)
- PSMD13 (proteasome 26S subunit, non-ATPase 13)
- PSMD14 (proteasome 26S subunit, non-ATPase 14)
- PSMD2 (proteasome 26S subunit ubiquitin receptor, non-ATPase 2)
- PSMD3 (proteasome 26S subunit, non-ATPase 3)
- PSMD4 (proteasome 26S subunit ubiquitin receptor, non-ATPase 4)
- PSMD5 (proteasome 26S subunit, non-ATPase 5)
- PSMD6 (proteasome 26S subunit, non-ATPase 6)
- PSMD7 (proteasome 26S subunit, non-ATPase 7)
- PSMD8 (proteasome 26S subunit, non-ATPase 8)
- PSMD9 (proteasome 26S subunit, non-ATPase 9)
- PSME1 (proteasome activator subunit 1)
- PSME2 (proteasome activator subunit 2)
- PSME3 (proteasome activator subunit 3)
- PSME4 (proteasome activator subunit 4)
- PSMF1 (proteasome inhibitor subunit 1)
- PTEN (phosphatase and tensin homolog)
- RIPK3 (receptor interacting serine/threonine kinase 3)
- RPS27A (ribosomal protein S27a)
- SKP1 (S-phase kinase associated protein 1)
- STUB1 (STIP1 homology and U-box containing protein 1)
- TOPORS (TOP1 binding arginine/serine rich protein, E3 ubiquitin ligase)
- TRIB3 (tribbles pseudokinase 3)
- UBA52 (ubiquitin A-52 residue ribosomal protein fusion product 1)
- UBB (ubiquitin B)
- UBC (ubiquitin C)
- UBE2C (ubiquitin conjugating enzyme E2 C)
- UBE2D1 (ubiquitin conjugating enzyme E2 D1)
- UBE2E1 (ubiquitin conjugating enzyme E2 E1)
- UBE2L3 (ubiquitin conjugating enzyme E2 L3)
- UBE2N (ubiquitin conjugating enzyme E2 N)
- UBE2S (ubiquitin conjugating enzyme E2 S)
- XRCC4 (X-ray repair cross complementing 4)
